schizophrenia 18
Xenopus tropicalis, Alliance of Genome Resources disease annotations

A schizophrenia that has material basis in a mutation of the SLC1A1 gene on chromosome 9p24.2.

Identifier: DOID:0070093
Synonyms: schizophrenia susceptibility 18; SCZD18
Parent terms: is a monogenic disease; is a schizophrenia
Evidence codes: IEA electronic annotation

Associated genes (1):
- slc1a1 (solute carrier family 1 (neuronal/epithelial high affinity glutamate transporter, system Xag), member 1): implicated via orthology, IEA based on SLC1A1 (Hsa)
